Gene set: trans-2-Hexenoyl-CoA
Species: Homo sapiens
Database: Harmonizome dataset HMDB Metabolites of Enzymes
Link: http://www.hmdb.ca/metabolites/HMDB03944
Set type: metabolite
Association: protein-metabolite associations by manual literature curation
Measurement: association by literature curation

Genes (103):
ACADM, GNPAT, PPARA, MOGAT3, SLC27A2, MOGAT2, ACAA1, SOAT1, ACOT4, ACSL4, ECHS1, ACAA2, ACSL6, ACOT9, ACSL5, SLC27A5, GCDH, ALDH6A1, DGAT2L6, ACSM6, ACBD7, ACSM4, FAR2, ACOT2, ACOX2,
ACAD9, HADHA, DGAT1, ACSL1, MOGAT1, ACBD5, ACSM5, AGPAT4, ACOT11, AWAT1, BRD1, AGPAT5, ACBD3, EHHADH, SLC27A4, ACSM1, SLC27A3, ACOT8, SLC27A1, ACSM2A, BAAT, ACBD6, LIPC, LPCAT1, MECR,
ACSL3, DGAT2, GPAT2, ACSBG1, FABP2, HADHB, ACOT1, ACOX1, AGPAT2, NUDT7, DBT, TRMO, LPCAT4, ACOT7, GPAM, ACADVL, ACAD11, DBI, ACAD8, FAR1, LPCAT3, ECI2, GPAT4, ACBD4, SOAT2,
ACSF3, ACADS, AWAT2, ACOX3, GLYATL2, BCKDHA, GLYAT, PPARD, ACSM3, BCKDHB, LCLAT1, ACADL, IVD, ACOXL, ACADSB, ACAD10, FABP3, ACSBG2, AASDH, PPARG, SCD, AGPAT1, AGPAT3, ACSM2B, PECR,
GLYATL1, GPAT3, ACSF2
